# serotonin uptake

Organism: Drosophila melanogaster
Source: Gene Ontology annotations
Aspect: biological process
Evidence codes: IBA biological aspect of ancestor; IDA direct assay; IEA electronic annotation

The directed movement of serotonin into a cell, typically presynaptic neurons or glial cells. Serotonin (5-hydroxytryptamine) is a monoamine neurotransmitter occurring in the peripheral and central nervous systems.

Genes annotated directly (3):
- prt (portabella): involved in, IEA
- SerT (Serotonin transporter): involved in, IDA PMID:10404179; IDA PMID:11125028; IDA PMID:16470720; IBA
- Vmat (Vesicular monoamine transporter): involved in, IEA

Identifier: GO:0051610
Synonyms: 5-HT uptake; 5-hydroxytryptamine uptake; 5HT uptake; serotonin import
Parent terms: is a organic hydroxy compound transport; is a nitrogen compound transport; is a neurotransmitter reuptake
